GO term: corticotropin hormone secreting cell differentiation
Species: Rattus norvegicus
Database: Gene Ontology annotations
Description: The process in which a relatively unspecialized cell acquires specialized structural and/or functional features of a corticotropic hormone secreting cell. An corticotropic hormone secreting cell is a basophil cell of the anterior pituitary that produces corticotropin.
Identifier: GO:0060128
Synonyms: adrenocorticotrophic hormone secreting cell differentiation; adrenocorticotropic hormone secreting cell differentiation; corticotrope differentiation; corticotroph differentiation
Parent terms: is a cell differentiation; part of adenohypophysis development
Aspect: biological process
Evidence codes: ISO sequence orthology

Genes annotated directly (3):
- Bmp2 (bone morphogenetic protein 2): acts upstream of or within, ISO
- Fgf2 (fibroblast growth factor 2): acts upstream of or within, ISO
- Fgf8 (fibroblast growth factor 8): acts upstream of or within, ISO
